# PAX5 (paired box 5) (part 5 of 7)

Organism: Homo sapiens
Source: GTRD 20.06
Method: at least one ChIP-seq meta-cluster of the factor in the promoter, -1000 to +100 bp from the transcription start site

Bound genes, continued:
NDUFAF3, NDUFAF4, NDUFAF5, NDUFAF6, NDUFAF7, NDUFAF8, NDUFB1, NDUFB10, NDUFB11, NDUFB2, NDUFB2-AS1, NDUFB3, NDUFB4, NDUFB5, NDUFB6, NDUFB7, NDUFB8, NDUFB9, NDUFC1, NDUFC2, NDUFC2-KCTD14, NDUFS1, NDUFS2, NDUFS3, NDUFS4,
NDUFS5, NDUFS6, NDUFS7, NDUFS8, NDUFV1, NDUFV1-DT, NDUFV2, NDUFV2-AS1, NDUFV3, NEAT1, NEBL, NECAB2, NECAB3, NECAP1, NECAP2, NECTIN1, NECTIN2, NEDD1, NEDD4, NEDD4L, NEDD8, NEDD8-MDP1, NEDD9, NEFH, NEGR1,
NEIL1, NEIL2, NEIL3, NEK1, NEK10, NEK11, NEK2, NEK2-DT, NEK3, NEK4, NEK5, NEK6, NEK7, NEK8, NEK9, NELFA, NELFB, NELFCD, NELFE, NELL1, NEMF, NEMP1, NEMP2, NEMP2-DT, NENF,
NEO1, NEPRO-AS1, NET1, NETO2, NEU1, NEU3, NEU4, NEURL1, NEURL1-AS1, NEURL1B, NEURL2, NEURL3, NEURL4, NEUROD2, NEUROG2, NEUROG3, NF1, NF2, NFAT5, NFATC1, NFATC2, NFATC2IP, NFATC3, NFATC4, NFE2L1,
NFE2L1-DT, NFE2L2, NFE2L3, NFIA, NFIB, NFIC, NFIL3, NFIX, NFKB1, NFKB2, NFKBIA, NFKBIB, NFKBID, NFKBIE, NFKBIL1, NFKBIZ, NFRKB, NFS1, NFU1, NFX1, NFXL1, NFYA, NFYB, NFYC, NGDN,
NGFR, NGLY1, NGRN, NHEJ1, NHERF1, NHLRC1, NHLRC2, NHLRC3, NHLRC4, NHP2, NHSL1, NHSL3, NIBAN1, NIBAN2, NIBAN3, NICN1, NICOL1, NID1, NIF3L1, NIFK, NIFK-AS1, NIM1K, NIN, NINJ1, NINJ2,
NINJ2-AS1, NINL, NIP7, NIPA1, NIPA2, NIPAL1, NIPAL2, NIPAL3, NIPBL, NIPSNAP1, NIPSNAP2, NIPSNAP3A, NISCH, NIT1, NIT2, NKAIN1, NKAIN2, NKAIN4, NKAP, NKAPD1, NKAPP1, NKD1, NKD2, NKG7, NKILA,
NKIRAS1, NKIRAS2, NKTR, NKX6-3, NLE1, NLGN1, NLGN2, NLK, NLN, NLRC3, NLRC5, NLRP1, NLRP3, NLRP3P1, NLRP4, NLRP7, NLRX1, NMB, NMD3, NME1, NME1-NME2, NME2, NME4, NME5, NME6,
NME7, NME9, NMNAT1, NMNAT3, NMRAL1, NMRK1, NMT1, NMT2, NMUR1, NNMT, NNT, NOAZFP, NOB1, NOC2L, NOC3L, NOC4L, NOCT, NOD1, NOD2, NOL10, NOL11, NOL12, NOL3, NOL4, NOL4L,
NOL6, NOL7, NOL8, NOL9, NOLC1, NOM1, NOP10, NOP14, NOP16, NOP2, NOP53, NOP56, NOP58, NOP9, NOPCHAP1, NORAD, NOS1AP, NOS3, NOSIP, NOTCH1, NOTCH2, NOTCH2P1, NOTCH4, NOTUM, NOVA2,
NOXA1, NOXO1, NPAS1, NPAS3, NPAT, NPC1, NPC2, NPDC1, NPEPPS, NPEPPSP1, NPHP1, NPHP3, NPHP3-ACAD11, NPHP3-AS1, NPHP4, NPHS1, NPIPB2, NPL, NPLOC4, NPM1, NPM1P25, NPM2, NPM3, NPPA, NPPB,
NPPC, NPR1, NPR3, NPRL2, NPRL3, NPSR1-AS1, NPTN, NPTN-IT1, NPW, NPY, NQO1, NQO1-AS1, NQO1-DT, NQO2, NQO2-AS1, NR1D1, NR1D2, NR1H2, NR1H3, NR1I2, NR1I3, NR2C1, NR2C2, NR2C2AP, NR2F1,
NR2F1-AS1, NR2F2, NR2F2-AS1, NR2F6, NR3C1, NR3C2, NR4A1, NR4A1AS, NR4A2, NR4A3, NR6A1, NRAD1, NRARP, NRAS, NRAV, NRBF2, NRBP1, NRBP2, NRCAM, NRDC, NRDE2, NREP, NRF1, NRG1, NRG2,
NRG4, NRGN, NRIP1, NRIP3, NRIP3-DT, NRL, NRM, NRN1, NRP2, NRROS, NRSN2, NRSN2-AS1, NRXN2, NRXN3, NSA2, NSD1, NSD2, NSD3, NSDHL, NSFL1C, NSG2, NSL1, NSMAF, NSMCE1, NSMCE1-DT,
NSMCE2, NSMCE3, NSMCE4A, NSMF, NSRP1, NSUN2, NSUN3, NSUN4, NSUN5, NSUN6, NSUN7, NT5C, NT5C1A, NT5C2, NT5C3A, NT5C3B, NT5DC1, NT5DC2, NT5DC3, NT5DC4, NT5E, NT5M, NTAN1, NTAN1P1, NTAQ1,
NTF3, NTHL1, NTMT1, NTN4, NTNG1, NTNG2, NTPCR, NTRAS, NTRK1, NTRK2, NUAK2, NUB1, NUBP1, NUBP2, NUBPL, NUCB1, NUCB2, NUCKS1, NUCLEOLIN, NUDC, NUDCD1, NUDCD2, NUDCD3, NUDT1, NUDT11,
NUDT12, NUDT13, NUDT14, NUDT15, NUDT16, NUDT16-DT, NUDT16L1, NUDT17, NUDT18, NUDT19, NUDT2, NUDT22, NUDT3, NUDT4, NUDT5, NUDT6, NUDT8, NUDT9, NUF2, NUFIP1, NUFIP2, NUGGC, NUMA1, NUMBL, NUP107,
NUP133, NUP153, NUP155, NUP160, NUP188, NUP205, NUP210, NUP214, NUP35, NUP37, NUP42, NUP43, NUP50, NUP50-DT, NUP54, NUP58, NUP62, NUP85, NUP88, NUP93, NUP93-DT, NUP98, NUS1, NUSAP1, NUTF2,
NUTM1, NUTM2A-AS1, NUTM2B-AS1, NVL, NWD1, NXF1, NXN, NXPE3, NXPH3, NXPH4, NXT1, NXT2, NYAP1, OARD1, OAS1, OAS2, OASL, OASL2P, OAT, OAZ1, OAZ2, OAZ3, OBI1, OBSCN-AS1, OBSL1,
OCEL1, OCIAD1, OCIAD2, OCLN, OCRL, ODAD1, ODAD3, ODAD4, ODAM, ODAPH, ODC1, ODF2, ODF2L, ODR4, OFD1, OGA, OGDH, OGDHL, OGFOD1, OGFOD2, OGFOD3, OGFR, OGFRL1, OGG1, OGT,
OIP5, OIP5-AS1, OLA1, OLFM1, OLFM2, OLFML2A, OLFML2B, OLFML3, OLMALINC, OMA1, ONECUT1, OOEP, OPA1, OPA3, OPCML, OPLAH, OPN3, OPRL1, OPTN, OR2AG1, OR2V2, OR4D11, OR5G5P, OR9Q2, ORAI1,
ORAI2, ORAI3, ORC2, ORC3, ORC4, ORC5, ORMDL1, ORMDL3, OS9, OSBP, OSBP2, OSBPL10, OSBPL11, OSBPL1A, OSBPL3, OSBPL6, OSBPL7, OSBPL8, OSBPL9, OSCAR, OSCP1, OSER1, OSER1-DT, OSGEP, OSGEPL1,
OSGEPL1-AS1, OSGIN1, OSGIN2, OSR2, OST4, OSTC, OSTF1, OSTM1, OTOP2, OTUB1, OTUB2, OTUD1, OTUD3, OTUD4, OTUD5, OTUD6B, OTUD6B-AS1, OTUD7A, OTUD7B, OTULIN, OTULIN-DT, OTULINL, OVCA2, OVOL1, OVOL1-AS1,
OVOS2P, OXA1L, OXA1L-DT, OXCT1, OXLD1, OXNAD1, OXR1, OXSM, OXSR1, OXTR, P2RX1, P2RX4, P2RX5, P2RX5-TAX1BP3, P2RX6, P2RY10, P2RY11, P2RY12, P2RY6, P2RY8, P3H1, P3H2, P3H2-AS1, P3H4, P4HA1,
P4HA2, P4HB, P4HTM, PA2G4, PAAF1, PABIR1, PABIR2, PABPC1, PABPC1L, PABPC4, PABPN1, PACC1, PACRG, PACRGL, PACS1, PACS2, PACSIN2, PACSIN3, PADI2, PAF1, PAFAH1B1, PAFAH1B2, PAFAH1B3, PAFAH2, PAG1,
PAGR1, PAH, PAICS, PAIP1, PAIP2, PAIP2B, PAK1, PAK1IP1, PAK2, PAK4, PAK5, PAK6-AS1, PALB2, PALD1, PALM, PALM3, PALS1, PALS2, PAM, PAM16, PAN2, PAN3, PANK1, PANK1-AS1, PANK2,
PANK3, PANK4, PANX1, PANX2, PAOX, PAPOLA, PAPOLG, PAPSS1, PAQR3, PAQR4, PAQR8, PAQR9, PAQR9-AS1, PARAIL, PARD3, PARD6A, PARD6B, PARD6G-AS1, PARG, PARGP1, PARK7, PARL, PARLP1, PARN, PARP1,
PARP10, PARP11, PARP12, PARP14, PARP15, PARP16, PARP2, PARP3, PARP4, PARP6, PARP8, PARP9, PARPBP, PARS2, PARVB, PARVG, PASD1, PASK, PATJ, PATL1, PATL1-DT, PATL2, PATZ1, PAWR, PAWRP1,
PAX2, PAX5, PAX6, PAX8, PAX8-AS1, PAXBP1, PAXBP1-AS1, PAXIP1, PAXIP1-DT, PBK, PBLD, PBRM1, PBX1, PBX2, PBX3, PBX4, PBXIP1, PC, PCAT7, PCBD2, PCBP1, PCBP1-AS1, PCBP2, PCBP3, PCBP4,
PCCA, PCCB, PCDH1, PCDH7, PCDH9, PCDHB3, PCDHGA11, PCDHGB2, PCDHGB3, PCDHGB5, PCDHGB6, PCDHGB7, PCDHGC3, PCED1A, PCED1B, PCED1B-AS1, PCF11, PCGF2, PCGF3, PCGF3-AS1, PCGF5, PCGF6, PCID2, PCIF1, PCK2,
PCLAF, PCM1, PCMT1, PCMTD1, PCMTD2, PCNA, PCNP, PCNT, PCNX1, PCNX2, PCNX3, PCNX4, PCNX4-DT, PCOLCE, PCOLCE-AS1, PCOLCE2, PCP4L1, PCSK1, PCSK4, PCSK5, PCSK6, PCSK6-AS1, PCSK7, PCTP, PCYOX1,
PCYOX1L, PCYT1A, PCYT2, PDAP1, PDCD1, PDCD10, PDCD11, PDCD1LG2, PDCD2, PDCD2L, PDCD4, PDCD5, PDCD6, PDCD6IP, PDCD7, PDCL, PDCL2, PDCL3, PDE11A, PDE1B, PDE2A, PDE2A-AS1, PDE4A, PDE4C, PDE4D,
PDE4D-AS1, PDE4DIPP6, PDE5A, PDE6A, PDE6B, PDE6D, PDE6G, PDE7A, PDE8A, PDF, PDGFB, PDGFRA, PDGFRB, PDHA1, PDHB, PDHX, PDIA2, PDIA3, PDIA4, PDIA5, PDIA6, PDIK1L, PDK1, PDK2, PDK3,
PDLIM1, PDLIM2, PDLIM4, PDLIM5, PDLIM7, PDP1, PDP2, PDPK1, PDPR, PDPR2P, PDRG1, PDS5A, PDS5B, PDSS1, PDSS2, PDXDC1, PDXDC2P, PDXDC2P-NPIPB14P, PDXK, PDXP, PDXP-DT, PDZD11, PDZD2, PDZD7, PDZD8,
PDZD9, PDZK1, PDZRN3, PEA15, PEAK1, PEAK3, PEBP4, PEBP4-AS1, PECAM1, PECR, PEDS1, PEDS1-UBE2V1, PEF1, PEG10, PELI3, PELO, PELO-AS1, PELP1, PELP1-DT, PEMT, PEPD, PER1, PER2, PER3, PERP,
PES1, PET100, PET117, PEX1, PEX10, PEX11A, PEX11B, PEX11G, PEX12, PEX13, PEX14, PEX16, PEX19, PEX2, PEX26, PEX3, PEX39, PEX5, PEX6, PEX7, PFAS, PFDN2, PFDN4, PFDN5, PFKFB2,
PFKFB3, PFKFB3-AS1, PFKFB4, PFKL, PFKM, PFKP, PFN1, PFN2, PFN4, PGAM1, PGAM1P5, PGAM2, PGAM5, PGAP1, PGAP2, PGAP3, PGAP6, PGBD1, PGBD2, PGBD4, PGBD5, PGCKA1, PGD, PGF, PGGT1B,
PGK1, PGLS, PGLS-DT, PGM1, PGM2, PGM2L1, PGM3, PGP, PGPEP1, PGRMC1, PGRMC2, PGS1, PHACTR1, PHACTR4, PHAF1, PHAX, PHB1, PHB2, PHC1, PHC2, PHC3, PHETA1, PHF1, PHF10, PHF11,
PHF12, PHF13, PHF14, PHF19, PHF20, PHF20L1, PHF21A, PHF21B, PHF23, PHF24, PHF3, PHF5A, PHF6, PHF7, PHF8, PHIP, PHKB, PHKG2, PHLDA1, PHLDA3, PHLDB1, PHLDB3, PHLPP1, PHOSPHO1, PHOSPHO2,
PHOX2A, PHPT1, PHRF1, PHTF1, PHTF2, PHYH, PHYHD1, PHYHIP, PHYKPL, PI16, PI4K2A, PI4K2B, PI4KA, PI4KB, PIANP, PIAS1, PIAS3, PIAS4, PIBF1, PICALM, PICK1, PIDD1, PIERCE1, PIERCE2, PIEZO1,
PIEZO2, PIF1, PIGA, PIGB, PIGBOS1, PIGC, PIGF, PIGG, PIGH, PIGK, PIGL, PIGN, PIGO, PIGO-AS1, PIGP, PIGQ, PIGS, PIGT, PIGU, PIGV, PIGW, PIGX, PIGZ, PIH1D1, PIH1D2,
PIK3AP1, PIK3C2A, PIK3C2B, PIK3C3, PIK3CA, PIK3CA-DT, PIK3CD, PIK3CD-AS1, PIK3CD-AS2, PIK3CG, PIK3IP1, PIK3R1, PIK3R2, PIK3R3, PIK3R4, PIK3R5, PIK3R5-DT, PIK3R6, PIKFYVE, PILRA, PIM1, PIM2, PIM3, PIMREG, PIN1,
PIN1-DT, PIN4, PINK1, PINX1, PIP4K2A, PIP4K2B, PIP4K2C, PIP4P1, PIP4P2, PIP5K1A, PIP5K1B, PIP5K1C, PIP5KL1, PIPOX, PIR, PIRAT1, PISD, PITHD1, PITPNA, PITPNA-AS1, PITPNC1, PITPNM1, PITPNM2, PITPNM3, PITRM1,
PITX1, PITX1-AS1, PITX3, PIWIL4, PIWIL4-AS1, PJA1, PJA2, PJVK, PKD1, PKD1-AS1, PKD1P6, PKD2, PKD2L2, PKHD1L1, PKIA, PKIB, PKIG, PKM, PKMYT1, PKN1, PKN2, PKN3, PKNOX1, PKP3, PKP4,
PLA2G12A, PLA2G15, PLA2G2D, PLA2G4C, PLA2G4D, PLA2G4E-AS1, PLA2G6, PLA2G7, PLAA, PLAAT2, PLAAT4, PLAC8, PLAC9, PLAC9P1, PLAG1, PLAGL1, PLAGL2, PLAT, PLAU, PLAUR, PLBD2, PLCB3, PLCD1, PLCD3, PLCD4,
PLCE1, PLCG1, PLCG1-AS1, PLCL1, PLCL2, PLCXD1, PLCXD2, PLD1, PLD2, PLD3, PLD4, PLD6, PLEC, PLEK, PLEK2, PLEKHA1, PLEKHA2, PLEKHA3, PLEKHA4, PLEKHA6, PLEKHA8, PLEKHA8P1, PLEKHB1, PLEKHB2, PLEKHF1,
PLEKHF2, PLEKHG1, PLEKHG2, PLEKHG4, PLEKHG4B, PLEKHG5, PLEKHH1, PLEKHH3, PLEKHJ1, PLEKHM1, PLEKHM1P1, PLEKHM2, PLEKHM3, PLEKHN1, PLEKHO1, PLEKHO2, PLEKHS1, PLGRKT, PLIN1, PLIN2, PLIN3, PLIN5, PLK1, PLK2, PLK3,
PLK4, PLLP, PLOD1, PLOD3, PLP2, PLPBP, PLPP1, PLPP3, PLPP5, PLPPR2, PLPPR3, PLRG1, PLS1, PLSCR1, PLSCR2, PLSCR3, PLTP, PLXDC1, PLXNA1, PLXNA2, PLXNA3, PLXNB1, PLXNB2, PLXNB3, PLXNC1,
PLXND1, PM20D2, PMAIP1, PMEL, PMEPA1, PMF1, PMF1-BGLAP, PMFBP1, PML, PMM1, PMP22, PMPCA, PMPCB, PMS1, PMS2, PMS2CL, PMS2P1, PMS2P3, PMS2P4, PMVK, PNISR, PNKD, PNKP, PNLIPRP1, PNMA1,
PNMA6E, PNMT, PNN, PNN-AS1, PNO1, PNOC, PNP, PNPLA3, PNPLA4, PNPLA6, PNPLA7, PNPLA8, PNPO, PNPT1, PNRC1, PNRC1-DT, PNRC2, POC1A, POC1B-GALNT4, POC5, PODXL, PODXL2, POFUT1, POFUT2, POFUT3,
POFUT4, POGK, POGLUT1, POGLUT2, POGLUT3, POGZ, POLA1, POLA2, POLB, POLD1, POLD2, POLD3, POLD4, POLDIP2, POLDIP3, POLE, POLE2, POLE3, POLE4, POLG, POLG-DT, POLG2, POLH, POLI, POLK,
POLL, POLM, POLN, POLQ, POLR1A, POLR1B, POLR1C, POLR1E, POLR1F, POLR1G, POLR1H, POLR1HASP, POLR2B, POLR2C, POLR2D, POLR2E, POLR2F, POLR2F-AS1, POLR2G, POLR2H, POLR2I, POLR2J, POLR2J3-UPK3BL2, POLR2J4, POLR2K,
POLR2L, POLR2M, POLR3A, POLR3B, POLR3C, POLR3D, POLR3E, POLR3F, POLR3G, POLR3H, POLR3K, POLRMT, POM121, POM121C, POM121L2, POMGNT1, POMGNT2, POMK, POMP, POMT1, POMT2, PON1, PON2, POP1, POP4,
POP5, POP7, POPDC3, POR, PORCN, PORCN-DT, POT1, POU2AF1, POU2AF3, POU2F1, POU2F2, POU2F3, POU3F1, POU4F1, POU6F1, PPA1, PPA2, PPAN, PPAN-P2RY11, PPARA, PPARD, PPARG, PPARGC1B, PPAT, PPCDC,
PPCS, PPDPF, PPEF1, PPFIA1, PPFIA2, PPFIA2-AS2, PPFIA3, PPFIA4, PPFIBP1, PPFIBP2, PPHLN1, PPIA, PPIAP51, PPIAP68, PPIB, PPID, PPIE, PPIEL, PPIF, PPIG, PPIH, PPIL2, PPIL3, PPIL4, PPIL6,
PPIP5K2, PPM1A, PPM1B, PPM1D, PPM1E, PPM1F, PPM1G, PPM1H, PPM1J, PPM1K, PPM1K-DT, PPM1L, PPM1M, PPM1N, PPME1, PPOX, PPP1CA, PPP1CB, PPP1CC, PPP1R10, PPP1R11, PPP1R12A, PPP1R12A-AS1, PPP1R12B, PPP1R12C,
PPP1R13B, PPP1R13B-DT, PPP1R13L, PPP1R14A, PPP1R14B, PPP1R14B-AS1, PPP1R14C, PPP1R15A, PPP1R15B, PPP1R16A, PPP1R16B, PPP1R18, PPP1R2, PPP1R21, PPP1R35, PPP1R35-AS1, PPP1R36, PPP1R37, PPP1R3B, PPP1R3C, PPP1R3D, PPP1R3E, PPP1R3F, PPP1R3G, PPP1R42,
PPP1R7, PPP1R8, PPP1R9B, PPP2CA, PPP2CB, PPP2R1A, PPP2R2A, PPP2R2D, PPP2R3B, PPP2R3C, PPP2R5A, PPP2R5B, PPP2R5C, PPP2R5CP, PPP2R5D, PPP3CA, PPP3CA-DT, PPP3CB, PPP3CB-AS1, PPP3CC, PPP3R1, PPP4C, PPP4R1, PPP4R2, PPP4R2P2,
PPP4R2P3, PPP4R3A, PPP4R3B, PPP4R3B-DT, PPP4R4, PPP5C, PPP5D1P, PPP6C, PPP6R1, PPP6R2, PPP6R3, PPRC1, PPT1, PPT2, PPT2-EGFL8, PPTC7, PPWD1, PQBP1, PRADC1, PRAF2, PRAG1, PRAM1, PRAME, PRAME-AS, PRAMENP,
PRANCR, PRC1, PRCC, PRCD, PRCP, PRDM1, PRDM10, PRDM10-DT, PRDM11, PRDM15, PRDM16, PRDM2, PRDM4, PRDM6, PRDM8, PRDX1, PRDX2, PRDX3, PRDX4, PRDX5, PRDX6, PREB, PRELID1, PRELID2, PRELID3A,
PRELID3B, PRELID3BP5, PRELP, PREP, PREPL, PREX1, PREX2, PRH1, PRH1-PRR4, PRICKLE1, PRICKLE2, PRICKLE3, PRIM1, PRIM2, PRIMPOL, PRKAA1, PRKAA2, PRKAB1, PRKAB1-AS1, PRKAB2, PRKACA, PRKACB, PRKAG1, PRKAG2, PRKAR1A,
PRKAR1B, PRKAR1B-AS1, PRKAR2A, PRKAR2A-AS1, PRKAR2B, PRKCB, PRKCD, PRKCE, PRKCH, PRKCI, PRKCQ, PRKCQ-AS1, PRKCSH, PRKCZ, PRKCZ-DT, PRKD2, PRKD3, PRKD3-DT, PRKDC, PRKN, PRKRA, PRKRIP1, PRKX, PRLR, PRMT1,
PRMT2, PRMT2IP, PRMT3, PRMT5, PRMT5-DT, PRMT6, PRMT7, PRMT9, PRNP, PRO1804, PROB1, PROCA1, PRODHLP, PROM1, PRORP, PRORSD1P, PROSER1, PROSER2, PROSER2-AS1, PROSER3, PROZ, PRP4K, PRPF18, PRPF19, PRPF3,
PRPF31, PRPF38B, PRPF39, PRPF39-DT, PRPF4, PRPF40A, PRPF40B, PRPF6, PRPF8, PRPH, PRPS1, PRPSAP1, PRPSAP2, PRR11, PRR12, PRR13, PRR14, PRR14L, PRR16, PRR18, PRR29, PRR3, PRR4, PRR5, PRR5-ARHGAP8,
PRR7, PRRC1, PRRC2A, PRRC2B, PRRC2C, PRRG2, PRRG4, PRRT1, PRRT2, PRRT3, PRRT4, PRSS12, PRSS2, PRSS22, PRSS27, PRSS30P, PRSS47P, PRSS51, PRSS54, PRSS55, PRSS56, PRTFDC1, PRTG, PRUNE1, PRXL2A,
PRXL2B, PRXL2C, PSAP, PSAT1, PSCA, PSD, PSD3, PSD4, PSEN1, PSEN2, PSENEN, PSIP1, PSKH1, PSMA1, PSMA2, PSMA2P3, PSMA3-AS1, PSMA4, PSMA5, PSMA6, PSMA7, PSMA8, PSMB1, PSMB10, PSMB3,
PSMB4, PSMB6, PSMB7, PSMB8, PSMB8-AS1, PSMB9, PSMC1, PSMC1P4, PSMC2, PSMC3, PSMC3IP, PSMC3P1, PSMC4, PSMC5, PSMD1, PSMD11, PSMD12, PSMD12P1, PSMD13, PSMD14, PSMD14-DT, PSMD2, PSMD3, PSMD4, PSMD5,
PSMD6, PSMD7, PSMD7-DT, PSMD8, PSMD9, PSME1, PSME2, PSME3, PSME3IP1, PSME4, PSMF1, PSMG1, PSMG2, PSMG3, PSMG3-AS1, PSMG4, PSORS1C1, PSPC1, PSPH, PSRC1, PSTK, PSTPIP1, PSTPIP2, PTAFR, PTAR1,
PTBP1, PTBP2, PTBP3, PTCD1, PTCD2, PTCD3, PTCH1, PTCH2, PTCRA, PTDSS2, PTEN, PTER, PTGDR2, PTGER2, PTGER4, PTGES2, PTGES2-DT, PTGES3, PTGES3L, PTGES3L-AARSD1, PTGFRN, PTGR2, PTGR3, PTGS1, PTGS2,
PTH1R, PTHLH, PTK2, PTK2B, PTK6, PTK7, PTMA, PTMS, PTOV1, PTOV1-AS1, PTP4A1, PTP4A2, PTPA, PTPDC1, PTPMT1, PTPN1, PTPN11, PTPN12, PTPN13, PTPN18, PTPN2, PTPN21, PTPN22, PTPN23, PTPN23-DT,
PTPN4, PTPN6, PTPN7, PTPRA, PTPRCAP, PTPRD, PTPRE, PTPRF, PTPRG, PTPRJ, PTPRK, PTPRO, PTPRS, PTPRU, PTPRZ1, PTRH2, PTRHD1, PTS, PTTG1, PTTG1IP, PUDP, PUF60, PUM1, PUM2, PUM3,
PURA, PURB, PURG, PURPL, PUS1, PUS10, PUS3, PUS7, PUS7L, PUSL1, PVRIG, PVT1, PWP1, PWWP2A, PWWP2B, PWWP3A, PXDC1, PXDN, PXK, PXMP2, PXMP4, PXN, PXN-AS1, PXT1, PXYLP1,
PYCARD, PYCARD-AS1, PYCR1, PYCR2, PYCR3, PYGM, PYGO1, PYGO2, PYM1, PYROXD1, PYURF, PYY, QARS1, QDPR, QKI, QNG1, QPCT, QPCTL, QRICH1, QSER1, QSOX1, QSOX2, QTGAL, QTMAN, QTMAN-AS1,
QTRT1, QTRT2, R3HCC1, R3HCC1L, R3HDM1, R3HDM2, R3HDM2-DT, R3HDM4, RAB10, RAB11A, RAB11B, RAB11FIP1, RAB11FIP2, RAB11FIP3, RAB11FIP4, RAB11FIP5, RAB12, RAB13, RAB14, RAB15, RAB17, RAB18, RAB1A, RAB1B, RAB20,
RAB21, RAB22A, RAB23, RAB24, RAB26, RAB27A, RAB27B, RAB28, RAB29, RAB2A, RAB2B, RAB30, RAB30-DT, RAB31, RAB33B, RAB33B-AS1, RAB34, RAB35, RAB36, RAB37, RAB38, RAB39A, RAB3A, RAB3C, RAB3D,
RAB3GAP1, RAB3GAP2, RAB3IL1, RAB3IP, RAB3IP-DT, RAB40B, RAB40C, RAB4A, RAB4A-AS1, RAB4B, RAB5A, RAB5B, RAB5C, RAB5IF, RAB6A, RAB7A, RAB7B, RAB8A, RAB8B, RABAC1, RABEP1, RABEP2, RABEPK, RABGAP1, RABGAP1L,
RABGAP1L-AS1, RABGAP1L-DT, RABGEF1, RABGGTA, RABGGTB, RABIF, RABL2A, RABL2B, RABL3, RABL6, RAC1, RAC2, RAC3, RACGAP1, RACK1, RAD1, RAD17, RAD18, RAD21, RAD21-AS1, RAD21L1, RAD23A, RAD23B, RAD23BP3, RAD50,
RAD51, RAD51-AS1, RAD51AP1, RAD51AP2, RAD51B, RAD51C, RAD51D, RAD52, RAD54B, RAD54L, RAD9A, RAD9B, RADX, RAE1, RAET1K, RAF1, RAG1, RAG2, RAI1, RAI2, RALA, RALB, RALBP1, RALGAPA1, RALGAPA2,
RALGAPB, RALGDS, RALGPS1, RALGPS2, RALY, RAMAC, RAMACL, RAMP1, RAMP2, RAMP2-AS1, RAN, RANBP1, RANBP10, RANBP2, RANBP3, RANBP3-DT, RANBP6, RANBP9, RANGAP1, RANGRF, RAP1A, RAP1B, RAP1GAP, RAP1GAP2, RAP1GDS1,
RAP2A, RAP2B, RAP2C, RAP2C-AS1, RAPGEF1, RAPGEF2, RAPGEF3, RAPGEF5, RAPGEF6, RAPGEFL1, RAPH1, RARA, RARA-AS1, RARG, RARRES1, RARS1, RARS2, RASA1, RASA2, RASA2-IT1, RASA4, RASAL1, RASAL2, RASAL2-AS1, RASAL3,
RASD1, RASGEF1B, RASGEF1C, RASGRP1, RASGRP2, RASGRP3, RASGRP4, RASIP1, RASL10B, RASL11A, RASL11B, RASSF1, RASSF1-AS1, RASSF2, RASSF3, RASSF3-AS1, RASSF4, RASSF5, RASSF7, RASSF8, RASSF8-AS1, RAVER1, RAVER2, RB1, RB1-DT,
RB1CC1, RBAK, RBAK-RBAKDN, RBBP4, RBBP5, RBBP6, RBBP7, RBBP8, RBBP9, RBCK1, RBFA, RBFOX2, RBIS, RBKS, RBL1, RBL2, RBM10, RBM12, RBM12B, RBM12B-DT, RBM14, RBM14-RBM4, RBM15, RBM15-AS1, RBM15B,
RBM17, RBM18, RBM19, RBM20, RBM22, RBM23, RBM25, RBM26, RBM26-AS1, RBM27, RBM27-POU4F3, RBM28, RBM3, RBM33, RBM33-DT, RBM34, RBM38, RBM39, RBM4, RBM42, RBM43, RBM44, RBM45, RBM47, RBM48,
RBM4B, RBM5, RBM6, RBM7, RBM8A, RBMS1, RBMS3, RBMS3-AS3, RBMX, RBMX2, RBMXL1, RBPJ, RBPMS, RBSN, RBX1, RC3H1, RC3H2, RCAN1, RCAN3, RCBTB1, RCBTB2, RCC1, RCC1L, RCC2, RCC2-AS1,
RCCD1, RCE1, RCHY1, RCL1, RCN1, RCN2, RCN3, RCOR1, RCOR2, RCOR3, RCSD1, RDH10, RDH11, RDH13, RDH14, RDH5, RDM1, RDM1P5, RDX, REC8, RECK, RECQL4, RECQL5, REEP2, REEP3,
REEP4, REEP5, REEP6, REG4, REL, REL-DT, RELA, RELB, RELCH, RELL1, RELL2, RELT, REN, RENBP, REPIN1, REPIN1-AS1, REPS1, REPS2, RER1, RERE, RERG, RESF1, REST, RET, RETNLB,
RETREG1, RETREG2, RETREG3, RETSAT, REV1, REV3L, REX1BD, REXO1, REXO2, REXO4, REXO5, RF02164, RFC1, RFC2, RFC3, RFC4, RFC5, RFESD, RFFL, RFK, RFNG, RFT1, RFTN1, RFWD3, RFX1,
RFX2, RFX2-AS1, RFX3, RFX5, RFX5-AS1, RFX7, RFXANK, RFXAP, RGCC, RGL1, RGL2, RGL3, RGL4, RGMA, RGMB, RGMB-AS1, RGS1, RGS10, RGS12, RGS14, RGS16, RGS19, RGS2, RGS20, RGS22,
RGS3, RGS5, RGS6, RGS7, RGS8, RGS9, RGS9BP, RHBDD1, RHBDD2, RHBDD3, RHBDF1, RHBDF2, RHBDL1, RHBDL3, RHCE, RHEB, RHEBL1, RHEX, RHNO1, RHOA, RHOB, RHOBTB1, RHOBTB2, RHOBTB2-AS1, RHOBTB3,
RHOC, RHOD, RHOF, RHOG, RHOH, RHOQ, RHOT1, RHOT2, RHOV, RHOXF1-AS1, RHPN1, RHPN1-AS1, RHPN2, RIBC1, RIC1, RIC3, RIC3-DT, RIC8A, RIC8B, RICTOR, RIDA, RIF1, RIGI, RILP, RILPL2,
RIMKLA, RIMKLB, RIMOC1, RIMS1, RIMS3, RIN1, RIN2, RIN3, RING1, RINL, RINT1, RIOK1, RIOK2, RIOK3, RIOX1, RIOX2, RIPK1, RIPK2, RIPK4, RIPOR1, RIPOR2, RIPOR3, RIPOR3-AS1, RIT1, RITA1,
RLF, RLIG1, RLIM, RMC1, RMDN1, RMDN3, RMI1, RMI2, RMND1, RMND5A, RMND5B, RMP24, RMP64, RMRP, RN7SK, RN7SKP114, RN7SKP127, RN7SKP13, RN7SKP141, RN7SKP175, RN7SKP2, RN7SKP222, RN7SKP272, RN7SKP276, RN7SKP85,
RN7SKP9, RN7SKP92, RN7SL1, RN7SL121P, RN7SL160P, RN7SL185P, RN7SL2, RN7SL265P, RN7SL274P, RN7SL275P, RN7SL3, RN7SL30P, RN7SL328P, RN7SL337P, RN7SL346P, RN7SL357P, RN7SL362P, RN7SL363P, RN7SL36P, RN7SL380P, RN7SL38P, RN7SL471P, RN7SL472P, RN7SL473P, RN7SL510P,
RN7SL521P, RN7SL525P, RN7SL564P, RN7SL623P, RN7SL628P, RN7SL657P, RN7SL665P, RN7SL68P, RN7SL692P, RN7SL705P, RN7SL736P, RN7SL740P, RN7SL752P, RN7SL774P, RN7SL788P, RN7SL790P, RN7SL804P, RN7SL832P, RN7SL834P, RN7SL87P, RNA5S17, RNA5SP146, RNA5SP152, RNA5SP155, RNA5SP158,
RNA5SP174, RNA5SP180, RNA5SP198, RNA5SP200, RNA5SP21, RNA5SP219, RNA5SP221, RNA5SP242, RNA5SP243, RNA5SP259, RNA5SP267, RNA5SP283, RNA5SP298, RNA5SP334, RNA5SP357, RNA5SP445, RNA5SP448, RNA5SP456, RNA5SP482, RNA5SP492, RNA5SP493, RNA5SP530, RNA5SP531, RNA5SP532, RNA5SP60,
RNA5SP95, RNASE11, RNASE4, RNASE6, RNASE7, RNASEH1, RNASEH1-DT, RNASEH2A, RNASEH2B, RNASEH2C, RNASEK, RNASEK-C17orf49, RNASEL, RNASET2, RND1, RND2, RND3, RNF10, RNF103, RNF103-CHMP3, RNF11, RNF111, RNF113A, RNF114, RNF115,
RNF121, RNF122, RNF123, RNF125, RNF126, RNF13, RNF130, RNF135, RNF138, RNF139, RNF139-DT, RNF14, RNF141, RNF144A, RNF144B, RNF145, RNF146, RNF149, RNF150, RNF157, RNF157-AS1, RNF166, RNF167, RNF168, RNF169,
RNF170, RNF175, RNF180, RNF181, RNF185, RNF186, RNF187, RNF19A, RNF19B, RNF2, RNF207, RNF212, RNF212B, RNF213, RNF214, RNF215, RNF216, RNF216P1, RNF217, RNF220, RNF227, RNF24, RNF25, RNF26, RNF31,
RNF32, RNF32-DT, RNF34, RNF38, RNF4, RNF40, RNF41, RNF43, RNF44, RNF5, RNF6, RNF7, RNF8, RNFT1, RNFT1-DT, RNFT2, RNGTT, RNH1, RNLS, RNMT, RNPEP, RNPEPL1, RNPS1, RNU1-1, RNU1-108P,
RNU1-119P, RNU1-134P, RNU1-19P, RNU1-2, RNU1-38P, RNU1-52P, RNU1-73P, RNU1-78P, RNU11, RNU12, RNU2-17P, RNU2-2, RNU2-34P, RNU2-37P, RNU2-4P, RNU2-63P, RNU4-1, RNU4-2, RNU4-38P, RNU4-41P, RNU4-51P, RNU4-74P, RNU4ATAC, RNU5A-1, RNU5A-8P,
RNU5B-4P, RNU5D-1, RNU5E-1, RNU5E-4P, RNU5E-6P, RNU6-1, RNU6-103P, RNU6-107P, RNU6-1105P, RNU6-1114P, RNU6-112P, RNU6-1143P, RNU6-1149P, RNU6-1158P, RNU6-117P, RNU6-1206P, RNU6-1209P, RNU6-1231P, RNU6-1261P, RNU6-1262P, RNU6-1270P, RNU6-1276P, RNU6-1306P, RNU6-1331P, RNU6-163P,
RNU6-188P, RNU6-194P, RNU6-2, RNU6-230P, RNU6-266P, RNU6-312P, RNU6-316P, RNU6-324P, RNU6-333P, RNU6-335P, RNU6-354P, RNU6-376P, RNU6-393P, RNU6-403P, RNU6-450P, RNU6-494P, RNU6-506P, RNU6-527P, RNU6-531P, RNU6-558P, RNU6-565P, RNU6-611P, RNU6-617P, RNU6-623P, RNU6-634P,
RNU6-638P, RNU6-643P, RNU6-675P, RNU6-696P, RNU6-722P, RNU6-731P, RNU6-735P, RNU6-777P, RNU6-797P, RNU6-8, RNU6-819P, RNU6-821P, RNU6-826P, RNU6-859P, RNU6-883P, RNU6-894P, RNU6-9, RNU6-92P, RNU6-951P, RNU6-952P, RNU6-97P, RNU6ATAC, RNU6ATAC32P, RNU6ATAC7P, RNU7-1,
RNU7-12P, RNU7-136P, RNU7-172P, RNU7-26P, RNU7-27P, RNU7-30P, RNU7-60P, RNU7-73P, RNVU1-14, RNVU1-15, RNVU1-2, RNVU1-21, RNVU1-26, RNVU1-28, RNVU1-3, RNVU1-31, RNVU1-4, RNVU1-6, RNY1P4, RNY3, RNY4, RO60, ROBO1, ROBO2, ROBO3,
ROCK1, ROCK1P1, ROCK2, ROGDI, ROM1, ROMO1, ROPN1L, ROR1, ROR2, RORA, RORA-AS1, RP2, RP9, RP9P, RPA1, RPA2, RPA3, RPAIN, RPAP1, RPAP2, RPAP3, RPEL1, RPF2, RPGR, RPGRIP1,
RPGRIP1L, RPH3A, RPH3AL, RPIA, RPL10, RPL10A, RPL10AP6, RPL10P15, RPL11, RPL12, RPL12P24, RPL13, RPL13A, RPL13AP12, RPL13P5, RPL14, RPL15, RPL17, RPL17-C18orf32, RPL17P18, RPL17P2, RPL17P3, RPL17P37, RPL17P38, RPL18,
RPL18A, RPL19, RPL21, RPL21P123, RPL21P17, RPL21P2, RPL21P23, RPL22, RPL22L1, RPL22P16, RPL23, RPL23A, RPL23AP21, RPL23AP6, RPL23AP67, RPL23AP7, RPL23AP79, RPL23AP82, RPL23P3, RPL24, RPL26, RPL26L1, RPL26L1-AS1, RPL27, RPL27A,
RPL28, RPL29, RPL3, RPL30, RPL30P12, RPL31, RPL31P29, RPL32, RPL32P23, RPL32P27, RPL32P3, RPL34, RPL34-DT, RPL34P22, RPL34P5, RPL35, RPL35A, RPL35AP, RPL36, RPL36A, RPL36A-HNRNPH2, RPL36AL, RPL37, RPL37A, RPL37A-DT,
RPL38, RPL39, RPL39L, RPL4, RPL41, RPL5, RPL5P24, RPL6, RPL7, RPL7A, RPL7AP60, RPL7AP74, RPL7AP79, RPL7L1, RPL7P50, RPL8, RPL8P5, RPL9, RPL9P24, RPL9P3, RPLP0, RPLP1, RPLP2, RPLP2P4, RPN1,
RPN2, RPP14, RPP21, RPP25, RPP25L, RPP38, RPP38-DT, RPP40, RPPH1, RPRD1A, RPRD1B, RPRD2, RPRM, RPS10, RPS10-NUDT3, RPS11, RPS12, RPS12P28, RPS13, RPS13P8, RPS14, RPS15, RPS15A, RPS15AP1, RPS15AP11,
RPS15AP29, RPS15AP3, RPS15P2, RPS16, RPS17, RPS18, RPS18P14, RPS18P5, RPS19, RPS19BP1, RPS2, RPS20, RPS20P28, RPS20P29, RPS21, RPS21-DT, RPS23, RPS24, RPS25, RPS25P7, RPS26, RPS26P59, RPS26P9, RPS27, RPS27A,
RPS27L, RPS28, RPS29, RPS2P32, RPS3, RPS3A, RPS3AP18, RPS3AP24, RPS3P4, RPS4X, RPS4XP16, RPS5, RPS5P5, RPS6, RPS6KA1, RPS6KA2, RPS6KA3, RPS6KA4, RPS6KA5, RPS6KA6, RPS6KB1, RPS6KB2, RPS6KC1, RPS6KL1, RPS6P17,
RPS7, RPS8, RPS9, RPSA, RPSAP31, RPSAP34, RPSAP40, RPSAP55, RPSAP74, RPTOR, RPUSD1, RPUSD2, RPUSD3, RPUSD4, RRAD, RRAGA, RRAGAP1, RRAGB, RRAGC, RRAGC-DT, RRAGD, RRAS, RRAS2, RRBP1, RREB1,
RRM1, RRM2, RRM2B, RRN3, RRN3P1, RRP1, RRP12, RRP15, RRP1B, RRP36, RRP7A, RRP7BP, RRP8, RRP9, RRS1, RRS1-DT, RSAD1, RSAD2, RSBN1, RSBN1L, RSF1, RSL1D1, RSL24D1, RSPH1, RSPH1-DT,
RSPH14, RSPH3, RSPH6A, RSPH9, RSPO2, RSPO3, RSPRY1, RSRC1, RSRC2, RSRP1, RSU1, RTBDN, RTCA, RTCB, RTEL1, RTEL1-TNFRSF6B, RTF2, RTKN, RTKN2, RTL10, RTL3, RTL8A, RTL8C, RTN2, RTN3,
RTN4, RTN4IP1, RTN4R, RTN4RL1, RTN4RL1-AS1, RTN4RL2, RTP3, RTP4, RTRAF, RTTN, RUBCN, RUBCNL, RUFY1, RUFY2, RUFY3, RUFY4, RUMY1, RUMY2, RUNDC1, RUNDC3A, RUNDC3B, RUNX1T1, RUNX3, RUSC1, RUSC1-AS1,
RUSC2, RUSF1, RUSF1-DT, RUVBL1, RUVBL1-AS1, RUVBL2, RWDD1, RWDD2A, RWDD2B, RWDD3, RWDD3-DT, RWDD4, RXFP3, RXRA, RXRB, RXYLT1, RYK, RYR1, RYR2, RYR3, S100A1, S100A11, S100A13, S100A14, S100A16,
S100A2, S100A4, S100A5, S100A6, S100PBP, S100Z, S1PR1, S1PR2, S1PR4, S1PR5, SAA1, SAAL1, SAC3D1, SACK1C, SACK1D, SACK1E, SACK1G, SACK1H, SACM1L, SACS, SAE1, SAFB, SAFB2, SAILR, SALL2,
SAMD10, SAMD11, SAMD12, SAMD13, SAMD14, SAMD15, SAMD3, SAMD4A, SAMD4B, SAMD8, SAMHD1, SAMM50, SAMSN1, SAMTOR, SANBR, SAP130, SAP18, SAP30, SAP30-DT, SAP30BP, SAP30L, SAP30L-AS1, SAPCD2, SAR1A, SAR1B,
SARAF, SARDH, SARM1, SARS1, SARS2, SART1, SART3, SASH3, SASS6, SAT1, SAT1-DT, SAT2, SATB2, SAV1, SAXO1, SAXO2, SAXO3, SAXO5, SAXO6, SAYSD1, SBDS, SBDSP1, SBF1, SBF2, SBF2-AS1,
SBK1, SBNO1, SBNO1-AS1, SBNO2, SC5D, SCAANT1, SCAF1, SCAF11, SCAF4, SCAF8, SCAI, SCAMP1, SCAMP1-AS1, SCAMP2, SCAMP3, SCAMP4, SCAMP5, SCAND3, SCAND3-AS1, SCAP, SCAPER, SCARB1, SCARB2, SCARF1, SCARNA13,
SCARNA16, SCARNA17, SCARNA18B, SCARNA2, SCARNA22, SCAT1, SCD, SCFD1, SCFD2, SCG3, SCGB2A1, SCGB3A2, SCHIP1, SCIMP, SCIN, SCIRT, SCLT1, SCLY, SCMH1, SCMH1-DT, SCML2, SCN1A, SCN1B, SCN3B, SCN4A,
SCN4B, SCN8A, SCNN1A, SCNN1B, SCNN1D, SCNN1G, SCO1, SCO2, SCOC, SCP2, SCPEP1, SCRIB, SCRN1, SCRN2, SCRN3, SCRT1, SCRT2, SCTR-AS1, SCUBE1, SCUBE2, SCX, SCYL1, SCYL2, SCYL2P1, SCYL3,
SDAD1, SDAD1P1, SDC1, SDC3, SDCBP, SDCBP2-AS1, SDCCAG8, SDE2, SDF2, SDF4, SDHA, SDHAF1, SDHAF2, SDHAF3, SDHAF4, SDHAP1, SDHAP2, SDHAP3, SDHAP4, SDHB, SDHC, SDHD, SDK1, SDK2, SDR39U1,
SDR42E1, SDSL, SEC11A, SEC11C, SEC13, SEC14L1, SEC14L5, SEC16A, SEC1P, SEC22A, SEC22B, SEC22C, SEC23A, SEC23A-AS1, SEC23B, SEC23IP, SEC24A, SEC24B, SEC24B-AS1, SEC24C, SEC24D, SEC31A, SEC61A1, SEC61A2, SEC61B,
SEC61G, SEC61G-DT, SEC62, SEC63, SECISBP2, SECISBP2L, SECTM1, SEH1L, SEL1L, SELE, SELENOF, SELENOH, SELENOI, SELENOK, SELENOM, SELENOO, SELENOOLP, SELENOS, SELENOT, SELENOW, SELL, SELPLG, SEM1, SEMA3A, SEMA3B,
SEMA3D, SEMA3F-AS1, SEMA4A, SEMA4B, SEMA4C, SEMA4D, SEMA5B, SEMA6A, SEMA6B, SEMA6C, SEMA7A, SENCR, SENP1, SENP2, SENP3, SENP5, SENP6, SENP7, SENP8, SEPHS1, SEPSECS, SEPTIN1, SEPTIN10, SEPTIN11, SEPTIN2,
SEPTIN4, SEPTIN4-AS1, SEPTIN5, SEPTIN6, SEPTIN7, SEPTIN7-DT, SEPTIN7P13, SEPTIN7P2, SEPTIN7P9, SEPTIN8, SEPTIN9, SEPTIN9-DT, SERAC1, SERBP1, SERF2, SERGEF, SERHL, SERHL2, SERINC1, SERINC3, SERINC4, SERINC5, SERP1, SERPINA9, SERPINB1,
SERPINB6, SERPINB8, SERPINB9, SERPINE1, SERPINF1, SERPINH1, SERPINI1, SERTAD1, SERTAD2, SERTAD3, SERTAD3-AS1, SESN1, SESN2, SESN3, SET, SETBP1, SETBP1-DT, SETD1A, SETD1B, SETD2, SETD3, SETD4, SETD5, SETD6, SETD9,
SETDB1, SETDB2, SETMAR, SETP11, SETX, SEZ6, SEZ6L, SEZ6L2, SF1, SF3A1, SF3A2, SF3A3, SF3A3P1, SF3B1, SF3B2, SF3B3, SF3B4, SF3B5, SF3B6, SFI1, SFMBT1, SFMBT2, SFN, SFPQ, SFR1,
SFSWAP, SFT2D1, SFT2D2, SFT2D3, SFTA2, SFTPB, SFXN1, SFXN2, SFXN3, SFXN4, SFXN5, SGCA, SGCB, SGCE, SGF29, SGK1, SGK2, SGK3, SGMS1, SGO1, SGO2, SGPL1, SGPP1, SGPP2, SGSH,
SGSM3, SGTA, SGTB, SH2B1, SH2B2, SH2B3, SH2D2A, SH2D3A, SH2D3C, SH2D4A, SH2D4B, SH2D5, SH2D6, SH2D7, SH3BGR, SH3BGRL, SH3BGRL3, SH3BP1, SH3BP2, SH3BP5, SH3BP5L, SH3GL1, SH3GLB1, SH3GLB2, SH3KBP1,
SH3PXD2A, SH3PXD2A-AS1, SH3PXD2B, SH3RF1, SH3RF3, SH3TC1, SH3YL1, SHANK1, SHANK2, SHARPIN, SHB, SHBG, SHC1, SHC4, SHCBP1, SHCBP1L, SHE, SHF, SHFL, SHISA5, SHISA8, SHISA9, SHISAL2A, SHKBP1, SHLD1,
SHLD2, SHLD3, SHMT1, SHMT2, SHOC1, SHOC2, SHOX2, SHPRH, SHQ1, SHROOM3, SIAE, SIAH1, SIAH2, SIDT1, SIDT2, SIGIRR, SIGLEC15, SIGLEC6, SIGLECL1, SIGMAR1, SIK2, SIK3, SIKE1, SIL1, SIMC1,
SIN3A, SIN3B, SINHCAF, SIPA1, SIPA1L1, SIPA1L3, SIRAL1, SIRAL2, SIRPB2, SIRPG, SIRT1, SIRT2, SIRT3, SIRT4, SIRT5, SIRT6, SIRT7, SIVA1, SIX1, SIX5, SKA1, SKA2, SKA3, SKAP1, SKAP2,
SKI, SKIC2, SKIC3, SKIC8, SKIDA1, SKIL, SKOR1-AS1, SKP1, SKP2, SLA, SLA2, SLAIN1, SLAIN2, SLAMF1, SLAMF6, SLAMF7, SLAMF8, SLBP, SLC10A3, SLC11A2, SLC12A2, SLC12A2-DT, SLC12A4, SLC12A6, SLC12A8,
SLC12A9, SLC12A9-AS1, SLC13A3, SLC14A2, SLC15A1, SLC15A3, SLC15A4, SLC16A1, SLC16A10, SLC16A11, SLC16A13, SLC16A3, SLC16A5, SLC16A6, SLC16A7, SLC17A5, SLC17A9, SLC18B1, SLC19A1, SLC19A2, SLC1A1, SLC1A3, SLC1A4, SLC1A5, SLC20A1,
SLC20A2, SLC22A11, SLC22A15, SLC22A16, SLC22A23, SLC22A4, SLC22A5, SLC23A1, SLC23A2, SLC24A1, SLC24A3, SLC25A1, SLC25A10, SLC25A11, SLC25A12, SLC25A13, SLC25A14, SLC25A15, SLC25A16, SLC25A17, SLC25A18, SLC25A19, SLC25A20, SLC25A22, SLC25A23
